# GTPase activating protein binding

Organism: Arabidopsis thaliana
Source: Gene Ontology annotations
Aspect: molecular function
Evidence codes: IPI physical interaction

Binding to a GTPase activating protein.

Genes annotated directly (1):
- ROP1 (RHO-related protein from plants 1): enables, IPI with REN1 PMID:19108776

Identifier: GO:0032794
Synonyms: GAP binding
Parent terms: is a protein binding
